Posterior Fossa Meningioma
Homo sapiens, Harmonizome dataset DisGeNET Gene-Disease Associations

Link: https://www.disgenet.org/browser/0/1/0/C1565950
Set type: disease
Association: gene-disease associations curated from genetic association studies
Measurement: genetic association by data aggregation from genome-wide association and other genetic association studies

Genes (12):
- MLLT10 (MLLT10 histone lysine methyltransferase DOT1L cofactor)
- NF2 (NF2, moesin-ezrin-radixin like (MERLIN) tumor suppressor)
- HES1 (hes family bHLH transcription factor 1)
- CTSL (cathepsin L)
- ALAD (aminolevulinate dehydratase)
- AKT1 (AKT serine/threonine kinase 1)
- SMO (smoothened, frizzled class receptor)
- BAP1 (BRCA1 associated deubiquitinase 1)
- PGR (progesterone receptor)
- CST3 (cystatin C)
- CSTB (cystatin B)
- PTEN (phosphatase and tensin homolog)
